WM1799
Homo sapiens, Harmonizome dataset CCLE Cell Line Gene Mutation Profiles

cell line derived from skin (Cancer Cell Line Encyclopedia)

Set type: cell line
Association: gene-cell line associations by mutation of gene in cell line
Measurement: gene mutation by hybrid capture sequencing

Genes (94):
MLLT6, ZNF384, KLK7, TXK, AKT2, FZD1, ITPR2, NFIA, LMO1, MAP3K14, CTNNB1, TP53BP1, FGFR3, CHL1, MAP3K4, NFATC1, GHR, PRKDC, PMS1, DTX1, NEK3, ADAM28, ADAMTS20, ALPK1, CEP43,
TTBK1, ACACA, VRK3, MAML3, DEK, TNIK, CYB5R4, FANCC, CLTCL1, CDC42BPA, HEPH, FMN2, STK25, DVL1, NSD3, AAK1, PTPRC, ABL2, MYO18B, PRKD2, PPP3R2, TRPS1, PLCB2, ILK, MSH3,
EP300, ALPK2, CYP27B1, SMURF2, PTCH1, AKAP12, ITGA5, DNMT1, SYK, AKAP9, MAML2, CDK12, CREB3L2, GUCY2C, FLI1, STK31, NR1H2, PGR, CXCL12, STK39, MECOM, IGF1R, ERCC2, ARFGEF1, F8,
TTN, DMPK, PDK4, BRAF, ADAMTSL3, MCM3AP-AS1, GNAS, GPR141, ETV1, NEK10, PAX3, NCAM1, GRIA3, CNTN5, FN1, VEGFC, RECQL4, TEC, MGA
